Mouse Motor Cortex-cluster-Car3+ Glutamatergic Neuron, Intratelencephalon-Projecting
Mus musculus, Enrichr library Azimuth 2023

Set type: marker genes of a cell type
Resource: https://azimuth.hubmapconsortium.org/

Genes (9):
Ak5 Ca3 Cdh13 Dscaml1 Galnt14 Il1rapl2 Nell2 Slit3 Zfp804b
